# ZNF805

Organism: Homo sapiens
Source: miEAA, NPInter mature

microRNAs (2):
hsa-miR-454-3p, hsa-miR-9-3p
